Organism: Mus musculus
Source: Alliance of Genome Resources disease annotations
Evidence codes: IEA electronic annotation

Associated genes (3):
- Slc26a4 (solute carrier family 26, member 4): implicated via orthology, IEA based on SLC26A4 (Hsa)
- Tek (TEK receptor tyrosine kinase): marker via orthology, IEA based on Tek (Rno)
- Tg (thyroglobulin): implicated via orthology, IEA based on TG (Hsa)

Further genes annotated to more specific terms (73):
Adipoq, Adrb2, Btnl2, C4a, C4b, Ca1, Cat, Ccl12, Ccl2, Cd40, Cd40lg, Ctla4, Cyp1a1, Dicer1, Dnmt1, Esr2, Fas, Fkbp1b, Foxi1, Gc, Gstp1, Gstp2, Gstp3, H2-Aa, H2-Ab1,
H2-D1, H2-Eb1, H2-Eb2, H2-K1, H2-L, H2-M10.1, H2-M10.2, H2-M10.4, H2-M2, H2-M3, H2-Q1, H2-Q10, H2-Q2, H2-Q4, H2-Q6, H2-Q7, H2-Q8, H2-T23, Icam1, Ifng, Igf1, Igf1r, Il10, Il13, Il17a,
Il18, Il1a, Il1b, Il1rn, Il2, Il23r, Il3, Il6, Il6ra, Itgb3, Kif1a, Lta, Mthfr, Ogg1, Pparg, Ptpn22, Serpine1, Slc25a16, Tnf, Trp53, Tshr, Vdr, Vegfa

Disease: goiter
A thyroid gland disease that involves an abnormal enlargement of the thyroid gland.
Identifier: DOID:12176
Synonyms: goiters; goitre
Parent terms: is a thyroid gland disease
Child terms with annotated genes: Graves' disease (72); nodular goiter (3)
